Breast_Saal07_174genes
Homo sapiens, GeneSigDB

Table 2. PTEN Signature Gene List: 246 genes with a consensus average P-value<0.02 Note: 'Clone ID'  if numeric  is the IMAGE consortium cDNA clone  otherwise  it reflects an internally-generated cDNA clone. 'Accession' is the GenBank accession. 'Sign' represents the sum of signs as described in the methods section. Unavailable data is denoted as 'N/A'. The complete list of all ranked genes is available upon request.

Tissue: Breast
Study organism: Human
Platform: Custom cDNA Array
Source paper: PMID 17452630, Table21

Genes (186):
WASHC5, OGFRL1, ATAD2, GPBP1L1, ZDHHC13, MRPL50, IDE, WDHD1, SGO2, DMAC2, DLGAP5, RAB27A, TMED10, ING3, ASB6, PCBP2, ECE1, CCSAP, CFAP20, ZNF672, ARL6IP6, AC090651.1, KIF4A, FMOD, NUDCD1,
WBP1L, HDAC2, SH3TC2, CDH12, MCM6, BTAF1, PAICS, PDGFRB, TCF19, MED28, KIF2C, KIF23, PARP14, WDR73, PSMD12, NUP160, TP53BP2, RBMX, STAT1, THSD7A, MYH11, ANP32B, STMN1, DTX3L, STIP1,
UBQLN1, UQCR11, JMJD7, CAND2, PRDX1, RAB6A, RFC4, TRIM13, SPRED2, ENPP3, TGFBRAP1, CNN2, SPART, TPST2, CHAF1B, CKS2, COMP, ENPP1, DRAP1, SEC14L1, MRPL48, DKK3, STMN3, SRPK1, RAB27B,
CDC7, SNX3, SENP5, MIER2, SACK1D, RACGAP1, NELFE, APOBEC3B, STK16, GNA11, PACC1, ABLIM1, ATP9B, FSCN2, SNRPD1, BIRC3, TOPBP1, PDGFA, ESRP1, SRSF1, GZMH, MRPL3, TASOR2, CLNS1A, TUBB4B,
CBX1, MELK, GPKOW, VPS36, JAM3, GMPS, MMP23B, TRIM4, SAMD9L, PIK3CA, RAD51C, MANEA, THAP12, DHX58, CUL4B, UMPS, MCM3, SEMA5A, BUB1, MAF, RPS23, BRWD1, AURKA, PNPT1, CDCA2,
EIF4EBP2, U2AF1, LRP4, ZMYND8, TCTN3, DUSP6, EPHA4, MRS2, CENPW, TRA2B, ATAD1, CHORDC1, HLTF, HIF1AN, SEMA6D, RPS6KA5, CENPE, SUMO3, GABARAP, NEK2, SNAPC3, STOX2, MFSD2B, MARCHF7, CCNB2,
PTPRM, ACTR1A, DLST, PCNA, CPZ, METTL18, TSC22D1, STK38, PATL1, RSF1, TIMM17A, CCNB1, RUBCN, PTTG1, RACK1, CEP85, DCAF6, ILF2, MLF1, KIF2A, ARMC8, PTEN, KIF14, ATP13A3, PLSCR1,
KPNA2, DCTN2, GART, ITPK1, KIFC1, CTPS1, MGST3, KATNAL1, VRK2, HNRNPU, EXO5
